Organism: Homo sapiens
Source: Harmonizome dataset CCLE Cell Line Gene Expression Profiles
Set type: cell line
Association: gene-cell line associations by differential expression of gene across cell lines
Measurement: gene expression by microarray

High expression (500):
WFDC2, ERGIC3, COL26A1, ZNF148, NDUFA13, NFS1, CNPY2, TMEM205, LMBR1, UQCC1, RFXANK, EMX2OS, ATP13A1, PRKCSH, TMEM161A, ROMO1, YIPF2, GGT7, HIGD2A, CLN5, PSENEN, DNASE2, AQP5, CPNE1, FXYD1,
KAZALD1, RABGGTB, PRPF6, ZNF16, CALR, SLC33A2, PRKCI, LOC100289230, HACL2, PPP1R16A, SYNDIG1L, ZNF564, SLC17A5, NDUFA2, PIGU, SLC26A7, SCN2B, FOLR1, LGR5, CUTA, EDEM2, PTGS1, THAP8, RPS16, SPON1,
UBA52, COX7C, YIF1B, FXYD7, EMX2, NOX4, TMED9, RGS10, SLC35A2, TMEM100, FDX2, BCAM, AIFM1, TRPC4AP, TMEM147, EYA2, ZRANB2, WDR83OS, NDUFA1, ZNF558, TTC17, AHCY, PNOC, FAM107A, KLK8,
PDPN, IFT52, CTSF, ZFYVE9, SMIM7, LMAN2, PIGT, SLPI, SNHG3, GPR180, NDUFB7, ZDHHC16, SLC39A14, COPE, RAB24, UIMC1, ZMYND12, ALDH18A1, SORCS2, ALPL, EIF2S2, ABHD12, QTRT1, TBCB, ANOS1,
GRAMD2B, LOC100129098, MELTF-AS1, CCDC6, ATP5F1B, BMPR1A, THNSL1, CCDC3, HARS2, WDR5B, CAPN9, THBS3, S100A5, FAM181A, BBOX1, TMEM132C, ATP6AP2, IGFBP2, LIN37, ZNF252P-AS1, CRTC1, LOC100506469, TSSK3, NDRG3, PRKAG1,
OSBPL11, ESYT1, CFB, LRMDA, ALG3, UBL7, COL9A2, CTNNA2, OCEL1, DYNLRB1, TMEM120A, FRZB, DCAF12L2, S100A1, POLR3A, TCTN3, PRAF2, ZDHHC24, EXOC4, RPL8, CSPG5, BMP7, TM9SF4, LOC100505650, COX6B1,
NR2C2AP, PYY, OPRPN, SLC66A1LP, PLTP, WNT7A, WT1, KCNH3, OGDHL, SND1, CRNN, COX5B, TRAV26-2, TMPRSS3, MXD3, FKBP8, PLPP3, FLG, DXO, FIS1, BOC, THEMIS2, RNF180, ELOVL1, MOGS,
FBXO44, TXNDC15, CLIC5, SLC22A2, MEIS1, WLS, STON2, PDHA1, NME5, KLHL14, POR, FBXO2, ICAM5, PRSS1, KLHL26, PRDX6, TAF9B, NEDD9, ABHD11, F9, RBP2, DPEP3, FKBP2, L3MBTL1, ZIC4,
LRRTM1, PKNOX1, NABP2, SYS1, SNORA71B, PEX16, DIRC1, UBAC2, YIPF3, BST2, TBL2, CCDC146, GABRG3, SYNGR2, CDH18, KCNE2, GPAA1, NELL1, CD151, LOC644656, RNPC3, ARF5, ZNF251, MVB12A, METTL23,
CD47, POLR2I, SORT1, ARV1, GPC5, HNRNPU, NECAB3, LIX1, EIF3K, PRRC1, ZNF627, KLHL35, EFNA4, TPRA1, MCF2L-AS1, FBXL15, ZNF14, DHX35, DLGAP3, NPHP1, LOC100505870, BORCS8, NPC2, ECSIT, CLIP3,
USE1, OLFML1, C8orf82, CD81, BCAT1, AGTRAP, CDH6, OGFOD3, ARHGEF25, CUL7, GCNT7, HINT1, TMEM234, PSAP, AAAS, AP4M1, LRRC73, CRB2, UBA1, ZFP2, CLDN16, ZNF436-AS1, TTTY12, SNORA61, GREP1,
FILIP1, ZFPL1, SYNGR3, ZNF570, ASB12, CRELD1, GLUD2, PDGFRL, CCDC33, DGAT1, LRIG2, TM9SF2, OR2S2, MSLN, VPS28, RD3, RNASEH2A, CWF19L1, SIMC1, RPS24, ATP1A1-AS1, ULK4, TMEM161B, KBTBD4, ATP6V1B1,
DEGS1, NICOL1, LMO1, DELE1, AFAP1L2, MAJIN, SAMD8, PSTK, USO1, SYCE2, BCAN, PTK7, DNAJC4, PPP1R35, APOO, CST5, MAPK8IP1, KXD1, MAGED2, PCK1, ADCK2, REST, LOC100506446, FOLR3, APOA1,
SMR3B, TMED1, ZNF266, BHLHE41, NDUFS4, PGS1, NFKBID, SLC4A11, DDX41, FGF18, LOC100506431, PRR7, FGF6, SDHAF1, RALY, EID2B, SNHG11, LRIG1, CILP, LYSMD3, EPYC, MRPL4, LSM4, TRDC, ESR1,
ERBB4, CCNE1, UGGT2, CST3, SNHG4, SPINT2, ALG6, WDR83, DDOST, CHID1, ZNF250, NDUFB11, PHACTR4, ZNF672, EXOC7, TMOD1, SST, TAPBP, ACTL7B, CHMP4B, ABCC4, RASAL1, PFDN6, EIF6, ARFRP1,
SUGP1, SOX17, NDUFS3, ZNF800, PAF1, PPAN, RAI2, TMCO6, MGMT, AVPR2, LOC100506207, LMAN1, EFHC2, ELOF1, DPCD, IL1R1, PRPSAP1, CCL11, BROX, CDC25C, CTCFL, ZNF7, ZNF252P, CYYR1, KIF2C,
CSE1L, KLHDC9, GNAS-AS1, TREML4, PRELID1, LEMD1, NRAD1, ARB2A, LGALS3BP, NDUFB8, WDR13, RIMS4, RBM39, RDH8, PTH2R, SFT2D3, RAB11FIP2, RNF41, ASF1B, ART5, CNPY3, RNF32-DT, PCCB, ZFTRAF1, TMTC4,
GJA4, CBX8, DNAJB13, CEP41, LGALS13, PTGER1, DBN1, KCNC3, ZNF565, APBB3, MICU1, CYC1, EGFL6, ZNF625, ZNF569, GLB1, MCU, L1CAM, TRIR, ALKBH6, GET3, RNF144B, POMGNT1, EPOR, SSR4,
C3, KLK7, TMEM179B, DESI2, EEF1A1, ZNF503-AS2, CAPN6, SLC35H1, ZNF346, LOC100130700, CELA3A, LYPD6B, SNHG28, HSP90AB1, FBXL12, FLJ37035, CRTAP, MRPS12, TRPT1, ZNF585A, NPFFR1, TMEM185A, MECOM, UMPS, UPK3B,
ECHS1, EPHX4, TRMT1, C20orf96, TSLIG3C, FARSA, RBP1, APLP1, TM7SF2, PCSK1N, SLC50A1, MEST, MMUT, HUNK, LOC93622, GUSB, KIFC2, TXNDC12, ACP2, DCST1, FBXW9, RHEX, PHTF2, CREB3, KHDC1

Low expression (283):
CSK SCAMP2 ULK3 NUDCD3 ZNF628 BRDT AK1 LRSAM1 FYRD1 PDPK1 SETD1B MYD88 PSMD9 DGKD CCM2 BCL2L13 ADAT1 RPS6KB1 LOC400940 ERCC8 TLNRD1 ATP6V1E1 UBN1 ZNF587B FAM47C
TAOK3 ANKRD40 PIP5K1C DCPH1 SEC16A TRAPPC10 BTBD7 ZNF23 BECN1 CMKLR2 ZFYVE26 KIF2A POMP WDR20 JOSD1 ZBTB2 AKAP11 ABHD3 HMGB1 C12orf43 ZZEF1 AKAP13 SMG1 LRRC57 OR51I2
GSK3B UBE3B LOC100129361 ARPP21 LMBRD1 ZNF460 TEP1 SETD7 SETD1A PCDH11Y HECTD4 UVSSA TTLL4 OR2C3 KAT6A KIAA0930 SCN11A ZNF805 CDK9 PSG1 TBC1D24 DMPK GAN MUC17 WBP4
DIMT1 KANSL1 VPS13C UFM1 SETDB2 GALK2 DGKH GPALPP1 SP2 KLRC4 ST20-AS1 ARL6IP6 NUMB GNA12 EXOSC8 VCF1 PHF19 TNFRSF17 TCERG1L PSPH PUS3 NUFIP1 FNDC3A USPL1 CCN4
MORC3 DCST2 ZC3H4 USF3 CDK12 SFTPA2 FAM114A2 FOXK1 DOT1L USP32 CCDC43 EAF1 ABCB1 OPRL1 CDH12 URB1 FRYL PLEKHM3 REXO4 SETD9 TNRC6A FKRP CRAMP1 CDO1 PRDM4
FLJ38379 MRPL50 ZNF560 BIRC6 KLHL36 ARPP19 GOSR1 LOC100505715 PSMD7 FUBP3 NXF3 SLC38A9 GPBP1 TRA2A TXLNB RPUSD4 INO80 LRCH1 ATXN1L TECPR1 ERCC4 TMEM218 N4BP2L2 RASSF3 HS3ST3B1
HERC2 RNF166 SCRN3 BARX2 SPRING1 PRRC2B RRN3P2 CTBP1-DT GTF2F2 ZSCAN22 IPO11 TMEM86B AEN ZNF202 MAP3K20-AS1 ZSCAN29 SERPINA7 LINC00327 LINC00685 TECPR2 BICRA CLEC4A PSKH2 RSL1D1 CSNK1E
MEIS2 DYNLL2 TRIAP1 BRD1 ATP6V1G1 ZNF549 PMP2 H2BC9 TFB1M N4BP1 PPP3R1 CD200R1 PLXNB2 TICAM1 SMIM15 QTRT2 SMIM19 DGCR2 PIBF1 FBXW2 CMTR2 TPT1 KCNRG QSOX2 ZBTB34
ARHGEF18 SPTSSB MSANTD2 STK35 NFRKB EIF4E2 DPP8 WIPF2 ISX PAN3 PPP1R17 LHFPL5 NSRP1 BPTF GP5 ZIM3 KMT5A MLKL KCTD10 SMARCA2 SCG2 SNX11 MRTFB ELMO3 RBM19
SLC35G3 KPNB1 SMCR8 LOC100506274 SEMG2 ZNF155 UBR1 ABHD15 SETD3 ZNF749 ZBTB25 MPHOSPH6 ATXN2 CEACAM5 ATXN7L1 PHF12 SNORD8 FBXO31 MARK3 SOFU1 STRN3 ANKRD11 DHRS7 GSKIP TRAPPC13
MDM2 HELZ PRR12 HPS4 PROSER1 EP300 H3C1 DUSP22 KHNYN ZNF609 ZC3H18 PIK3R1 SRBD1 ZFP91 ADIPOR2 ZNF586 RAD9B NGRN MRM2 SUGT1 WNK1 CAPN15 PPP6R1 PEX26 SPECC1L
CREB3L3 ABR SON RIMBP2 SLC25A32 ACTL10 USP7 PHAF1

Set: OVSAHO
Human ovarian carcinoma cell line from serous papillary adenocarcinoma. (BRENDA Tissue and Enzyme Source Ontology, BTO_0003502)
